aniridia
Caenorhabditis elegans, Alliance of Genome Resources disease annotations

An iris disease that is characterized by a complete or partial absence of the colored part of the eye.

Identifier: DOID:12271
Synonyms: absent iris; AN; aplasia of iris; congenital aniridia; irideremia; isolated aniridia
Parent terms: is a iris disease; is a Hereditary Eye Diseases; is a Eye Abnormalities
Child terms with annotated genes: aniridia 1 (1); Gillespie syndrome (1); WAGR syndrome (1)
Evidence codes: IEA electronic annotation

Associated genes (2):
- elpc-4 (Elongator complex protein 4): implicated via orthology, IEA based on ELP4 (Hsa)
- vab-3 (Paired box protein 6 homolog): implicated via orthology, IEA based on PAX6 (Hsa)

Further genes annotated to more specific terms (1):
- itr-1 (Inositol 1,4,5-trisphosphate receptor itr-1)
